MAGEB4 (Homo sapiens): relations recorded in curated interaction databases

MAGEB4 interacts with AARD (IntAct/BioGRID) [PMID 32296183]; ACOT11 (IntAct/BioGRID) [PMID 32296183]; ARID3A (IntAct/BioGRID) [PMID 32296183]; BLOC1S1 (IntAct/BioGRID) [PMID 32296183]; BPIFB1 (BioGRID) [PMID 33961781]; BRIX1 (BioGRID) [PMID 26186194]; C1QBP (IntAct/BioGRID) [PMID 28514442]; CAMK2D (IntAct/BioGRID) [PMID 26186194, 28514442]; CCDC136 (IntAct/BioGRID) [PMID 25416956, 32296183]; CCDC14 (IntAct/BioGRID) [PMID 32296183]; CIMIP2B (IntAct/BioGRID) [PMID 32296183]; DMBT1 (BioGRID) [PMID 33961781]; DVL3 (IntAct/BioGRID) [PMID 32296183]; EEF1AKMT3 (IntAct/BioGRID) [PMID 32296183]; FAM136A (IntAct/BioGRID) [PMID 32296183]; FERD3L (IntAct/BioGRID) [PMID 25416956, 32296183]; FLOT2 (IntAct/BioGRID) [PMID 32296183]; FTSJ3 (IntAct/BioGRID/HPRD) [PMID 16189514]; GOLGA6L2 (IntAct/BioGRID) [PMID 32296183]; GPATCH2 (IntAct/BioGRID) [PMID 32296183]; H1-3 (BioGRID) [PMID 33961781]; H2AP (IntAct/BioGRID) [PMID 32296183]; HGS (IntAct/BioGRID) [PMID 25416956]; IHO1 (IntAct/BioGRID) [PMID 32296183]; KANK2 (IntAct/BioGRID) [PMID 25416956, 32296183].
MAGEB4 interacts with KRT38 (IntAct/BioGRID) [PMID 25416956, 29892012]; LTF (BioGRID) [PMID 33961781]; LZTS2 (IntAct/BioGRID) [PMID 25416956]; MAGEA1 (IntAct/BioGRID) [PMID 26186194, 28514442, 33961781]; MAGEA3 (BioGRID) [PMID 28401488]; MAGEA8 (IntAct/BioGRID) [PMID 25416956]; MAGEB10 (IntAct/BioGRID) [PMID 28514442, 33961781]; MAGEB2 (BioGRID) [PMID 33961781]; MED21 (IntAct/BioGRID) [PMID 25416956, 32296183]; MESD (IntAct/BioGRID) [PMID 32296183]; MPO (BioGRID) [PMID 33961781]; NEUROD4 (IntAct/BioGRID) [PMID 32296183]; PFDN6 (IntAct/BioGRID) [PMID 32296183]; PICK1 (IntAct/BioGRID) [PMID 32296183]; PIGR (BioGRID) [PMID 33961781]; PJA1 (BioGRID) [PMID 21461837]; PLEC (IntAct/BioGRID) [PMID 30021884]; PPIA (BioGRID) [PMID 33961781]; PPIB (BioGRID) [PMID 33961781]; RNF123 (BioGRID) [PMID 29676528]; ROCK1 (IntAct/BioGRID) [PMID 25416956, 26186194, 28514442, 33961781]; RUNDC3A (IntAct/BioGRID) [PMID 25416956, 32296183]; SH2D1B (IntAct/BioGRID) [PMID 32296183]; THOC1 (IntAct/BioGRID) [PMID 32296183]; TMEM25 (BioGRID) [PMID 33961781].
MAGEB4 interacts with TNR (IntAct/BioGRID) [PMID 25416956]; TRAK1 (BioGRID) [PMID 32296183]; UQCRB (IntAct/BioGRID) [PMID 32296183]; USHBP1 (IntAct/BioGRID) [PMID 25416956, 32296183]; USP25 (IntAct/BioGRID) [PMID 25416956]; WDR62 (IntAct/BioGRID) [PMID 25416956]; YWHAE (BioGRID) [PMID 16260042]; ZG16B (BioGRID) [PMID 33961781]; ZNF341 (IntAct/BioGRID) [PMID 25416956]; ZRANB1 (IntAct/BioGRID) [PMID 32296183].